GO term: negative regulation of translation
Species: Escherichia coli K-12
Database: Gene Ontology annotations
Description: Any process that stops, prevents, or reduces the frequency, rate or extent of the chemical reactions and pathways resulting in the formation of proteins by the translation of mRNA or circRNA.
Identifier: GO:0017148
Synonyms: down regulation of protein biosynthetic process; down-regulation of protein biosynthetic process; downregulation of protein biosynthetic process; negative regulation of protein anabolism; negative regulation of protein biosynthesis; negative regulation of protein biosynthetic process
Parent terms: is a regulation of translation; is a negative regulation of gene expression; is a negative regulation of protein metabolic process
Regulates: negatively regulates translation
Child terms with annotated genes: negative regulation of translation in response to stress (1); negative regulation of translational elongation (4); negative regulation of translational initiation (9); negative regulation of cytoplasmic translation (2)
Aspect: biological process
Evidence codes: IBA biological aspect of ancestor; IDA direct assay; IEA electronic annotation; IEP expression pattern; IMP mutant phenotype

Genes annotated directly (15):
- hpf (ribosome hibernation-promoting factor): involved in, IDA PMID:18174192
- higB (ribosome-dependent mRNA interferase toxin HigB): acts upstream of or within, IDA PMID:19943910
- mqsR (mRNA interferase toxin MqsR): involved in, IDA PMID:19690171; IEA
- relE (mRNA interferase toxin RelE): acts upstream of or within, IDA PMID:11717402; IDA PMID:12123459
- csrA (carbon storage regulator): involved in, IMP PMID:17526692
- rplT (50S ribosomal subunit protein L20): involved in, IEA
- yafO (ribosome-dependent mRNA interferase toxin YafO): acts upstream of or within, IDA PMID:19617347
- rplJ (50S ribosomal subunit protein L10): involved in, IDA (has input rplJ) PMID:6994102
- accD (acetyl-CoA carboxyltransferase subunit beta): acts upstream of or within, IDA PMID:19965770 | involved in, IBA
- rsfS (ribosomal silencing factor RsfS): involved in, IDA PMID:22829778; IMP PMID:22829778; IEA
- ibpA (small heat shock protein IbpA): acts upstream of or within, IDA PMID:32959419
- rpsG (30S ribosomal subunit protein S7): acts upstream of or within, IDA PMID:7016341 | involved in, IDA (has input fusA) PMID:7016341
- rplM (50S ribosomal subunit protein L13): acts upstream of or within, IEP PMID:27381917 | involved in, IBA
- rplD (50S ribosomal subunit protein L4): involved in, IMP PMID:13130133
- rplY (50S ribosomal subunit protein L25): acts upstream of or within, IMP PMID:25749694

Further genes annotated to more specific terms (12):
- EF-P
- ettA (energy-dependent translational throttle protein EttA)
- raiA (ribosome-associated inhibitor A)
- ratA (ribosome association toxin RatA)
- rmf (ribosome modulation factor)
- rplA (50S ribosomal subunit protein L1)
- rpmE (50S ribosomal subunit protein L31)
- rpsA (30S ribosomal subunit protein S1)
- rpsD (30S ribosomal subunit protein S4)
- thiC (phosphomethylpyrimidine synthase)
- thrS (threonine--tRNA ligase)
- yoeB (ribosome-dependent mRNA interferase toxin YoeB)
